Organism: Drosophila melanogaster
Source: Alliance of Genome Resources disease annotations
Evidence codes: IEA electronic annotation

Associated genes (3):
- ck (crinkled): implicated via orthology, IEA based on MYO7A (Hsa), Myo7a (Mmu), myo7aa (Dre)
- CG5921 (uncharacterized protein): implicated via orthology, IEA based on USH1C (Hsa)
- Cib2 (Calcium and integrin binding family member 2): implicated via orthology, IEA based on Cib2 (Mmu)

Further genes annotated to more specific terms (4):
Cad87A, Cad88C, Cad99C, Sans

Disease: Usher syndrome type 1
An Usher syndrome characterized by profound congenital deafness, vestibular dysfunction and early development of retinitis pigmentosa.
Identifier: DOID:0110826
Synonyms: US1; USH1; Usher Syndrome, Type I
Parent terms: is a Usher syndrome
Child terms with annotated genes: Usher syndrome type 1B (1); Usher syndrome type 1C (1); Usher syndrome type 1D (3); Usher syndrome type 1F (1); Usher syndrome type 1G (1)
